# abnormal double-strand DNA break repair

Organism: Mus musculus
Source: Mouse Genome Informatics, Mammalian Phenotype annotations of single-gene genotypes

any anomaly in the process of repair of double-strand breaks in DNA via homologous and nonhomologous mechanisms to reform a continuous DNA helix

Genes whose perturbation gives this phenotype (71):
- 1700028K03Rik (RIKEN cDNA 1700028K03 gene): 1700028K03Rik<em1Jzc>/1700028K03Rik<em1Jzc> PMID:30949703
- Abraxas1 (BRCA1 A complex subunit): Abraxas1<tm1.1Bwng>/Abraxas1<tm1.1Bwng> PMID:25066119
- Ankrd31 (ankyrin repeat domain 31): Ankrd31<em1Atot>/Ankrd31<em1Atot> PMID:31000436; Ankrd31<em1Sky>/Ankrd31<em1Sky> PMID:31003867
- Baz1b (bromodomain adjacent to zinc finger domain, 1B): Baz1b<tm1Ska>/Baz1b<tm1Ska> PMID:19470456
- Brca1 (breast cancer 1, early onset): Brca1<tm2Arge>/Brca1<tm2Arge> PMID:23509290; Brca1<tm1Cxd>/Brca1<tm1Cxd> PMID:25066119
- Brca2 (breast cancer 2, early onset): Brca2<tm1Cbl>/Brca2<tm1Cbl> PMID:9398843
- Brip1 (BRCA1 interacting protein C-terminal helicase 1): Brip1<Gt(RRI409)Byg>/Brip1<Gt(RRI409)Byg> PMID:26490168
- Brme1 (break repair meiotic recombinase recruitment factor 1): Brme1<em1Hirok>/Brme1<em1Hirok> PMID:32345962; Brme1<em1Zhal>/Brme1<em1Zhal> PMID:32463460
- Cep290 (centrosomal protein 290): Cep290<Gt(CC0582)Wtsi>/Cep290<Gt(CC0582)Wtsi> PMID:26301811
- Cep63 (centrosomal protein 63): Cep63<Gt(EUCE0251h11)Hmgu>/Cep63<Gt(EUCE0251h11)Hmgu> PMID:26158450
- Cpap (centrosome assembly and centriole elongation protein): Cpap<tm1a(EUCOMM)Wtsi>/Cpap<tm1a(EUCOMM)Wtsi> PMID:23166506
- Cul4a (cullin 4A): Cul4a<tm1.2Pra>/Cul4a<tm1.2Pra> PMID:21291880
- E2f1 (E2F transcription factor 1): E2f1<tm1.1Dgj>/E2f1<tm1.1Dgj> PMID:24741006
- Exo1 (exonuclease 1): Exo1<tm2Wed>/Exo1<tm2Wed> PMID:23754438; Exo1<tm3.1Wed>/Exo1<tm3.1Wed> PMID:23754438
- Fancb (Fanconi anemia, complementation group B): Fancb<em1Shnk>/Fancb<em1Shnk> PMID:26123487
- Fen1 (flap structure specific endonuclease 1): Fen1<tm2.1Bhsh>/Fen1<tm2.1Bhsh> PMID:24608430
- Figla (folliculogenesis specific basic helix-loop-helix): Figla<tm1Dean>/Figla<tm1Dean> PMID:32086523
- Ggn (gametogenetin): Ggn<tm1Dpj>/Ggn<+> PMID:23451117
- Gt(ROSA)26Sor (gene trap ROSA 26, Philippe Soriano): Gt(ROSA)26Sor<tm1(RNU6-RNAi:Rad18)Wbaa>/Gt(ROSA)26Sor<+> PMID:21807948
- H3f4 (H3.4 histone, cluster member): H3f4<em1Aha>/H3f4<em1Aha> PMID:39624989
- Hat1 (histone aminotransferase 1): Hat1<tm1.1Mrpa>/Hat1<+> PMID:31290578; Hat1<tm1.1Mrpa>/Hat1<tm1.1Mrpa> PMID:31290578
- Helb (helicase (DNA) B): Helb<tm1(KOMP)Vlcg>/Helb<tm1(KOMP)Vlcg> PMID:26774285
- Hnrnpr (heterogeneous nuclear ribonucleoprotein R): Hnrnpr<tm1a(EUCOMM)Wtsi>/Hnrnpr<tm1a(EUCOMM)Wtsi> PMID:34850154
- Hormad1 (HORMA domain containing 1): Hormad1<tm1Atot>/Hormad1<tm1Atot> PMID:21478856; Hormad1<tm1.2Atot>/Hormad1<tm1.2Atot> PMID:21478856
- Hsf2bp (heat shock transcription factor 2 binding protein): Hsf2bp<tm1b(EUCOMM)Hmgu>/Hsf2bp<tm1b(EUCOMM)Hmgu> PMID:32345962
- Il33 (interleukin 33): Il33<tm1(KOMP)Vlcg>/Il33<tm1(KOMP)Vlcg> PMID:28675392
- Ip6k2 (inositol hexaphosphate kinase 2): Ip6k2<tm1Dlin>/Ip6k2<tm1Dlin> PMID:19430495
- Kash5 (KASH domain containing 5): Kash5<tm1b(KOMP)Wtsi>/Kash5<tm1b(KOMP)Wtsi> PMID:24062341
- Lhx8 (LIM homeobox protein 8): Lhx8<tm1Lmgd>/Lhx8<tm1Lmgd> PMID:29329412
- Lmna (lamin A): Lmna<tm1Rben>/Lmna<tm1Rben> PMID:23382700
- M1ap (meiosis 1 associated protein): M1ap<Gt(RRO290)Byg>/M1ap<Gt(RRO290)Byg> PMID:23269666
- Mad2l2 (MAD2 mitotic arrest deficient-like 2): Mad2l2<tm1Ymu>/Mad2l2<tm1Ymu> PMID:23463509
- Mcm8 (minichromosome maintenance 8 homologous recombination repair factor): Mcm8<tm1.1Geno>/Mcm8<tm1.1Geno> PMID:22771120
- Mcmdc2 (minichromosome maintenance domain containing 2): Mcmdc2<tm3b(EUCOMM)Hmgu>/Mcmdc2<tm3b(EUCOMM)Hmgu> PMID:27760146
- Mdc1 (mediator of DNA damage checkpoint 1): Mdc1<Gt(OST441263)Lex>/Mdc1<Gt(OST441263)Lex> PMID:16427009
- Meiob (meiosis specific with OB domains): Meiob<tm1.1Ics>/Meiob<tm1.1Ics> PMID:24068956; Meiob<tm1.1Jw>/Meiob<tm1.1Jw> PMID:32345962
- Meioc (meiosis specific with coiled-coil domain): Meioc<tm1a(KOMP)Wtsi>/Meioc<tm1a(KOMP)Wtsi> PMID:26742488
- Morc2b (microrchidia 2B): Morc2b<tm1Jw>/Morc2b<tm1Jw> PMID:29329290
- Mybl1 (Myb proto-oncogene like 1): Mybl1<repro9>/Mybl1<repro9> PMID:21750041
- Ndrg3 (N-myc downstream regulated gene 3): Ndrg3<em1Qshi>/Ndrg3<+> PMID:28290521
- Pml (promyelocytic leukemia): Pml<tm1.1Ews>/Pml<tm1.1Ews> PMID:29191918; Pml<tm1Ppp>/Pml<tm1Ppp> PMID:29191918
- Pnkp (polynucleotide kinase 3'- phosphatase): Pnkp<tm1Pmc>/Pnkp<tm1Pmc> PMID:26290337
- Pold3 (polymerase (DNA-directed), delta 3, accessory subunit): Pold3<em1Linl>/Pold3<+> PMID:29447390
- Prdm9 (PR domain containing 9): Prdm9<tm1Ymat>/Prdm9<tm1Ymat> PMID:16292313; Prdm9<tm1Ymat>/Prdm9<tm1Ymat> PMID:32744506
- Prr19 (proline rich 19): Prr19<em1Atot>/Prr19<em1Atot> PMID:32555348; Prr19<em2Atot>/Prr19<em2Atot> PMID:32555348
- Rad21l (RAD21-like (S. pombe)): Rad21l<tm1Amp>/Rad21l<tm1Amp> PMID:21743440
- Rec114 (REC114 meiotic recombination protein): Rec114<tm1(KOMP)Wtsi>/Rec114<tm1(KOMP)Wtsi> PMID:30569039
- Rec8 (REC8 meiotic recombination protein): Rec8<tm1b(KOMP)Wtsi>/Rec8<tm1b(KOMP)Wtsi> PMID:30853435
- Rif1 (replication timing regulatory factor 1): Rif1<Gt(XT0278)Wtsi>/Rif1<Gt(XT0278)Wtsi> PMID:23333305
- Scai (suppressor of cancer cell invasion): Scai<tm1b(EUCOMM)Hmgu>/Scai<tm1b(EUCOMM)Hmgu> PMID:27820601
- Setx (senataxin): Setx<tm1.1Mfl>/Setx<tm1.1Mfl> PMID:23593030
- Sod2 (superoxide dismutase 2, mitochondrial): Sod2<tm1(rtTA*M2,tetO)Jsg>/Sod2<tm1(rtTA*M2,tetO)Jsg> PMID:23862693
- Spast (spastin): Spast<tm1a(KOMP)Wtsi>/Spast<tm1a(KOMP)Wtsi> PMID:36971361
- Spata22 (spermatogenesis associated 22): Spata22<repro42>/Spata22<repro42> PMID:22011390; Spata22<tm1a(KOMP)Wtsi>/Spata22<tm1a(KOMP)Wtsi> PMID:28297563; Spata22<shani>/Spata22<shani> PMID:32388826
- Spdya (speedy/RINGO cell cycle regulator family, member A): Spdya<tm1.1Klad>/Spdya<tm1.1Klad> PMID:28031483
- Spo11 (SPO11 initiator of meiotic double stranded breaks): Spo11<tm1Mjn>/Spo11<tm1Mjn> PMID:24589552; Spo11<tm1Bdm>/Spo11<tm1Bdm> PMID:23754961; Spo11<tm1.1Gvpc>/Spo11<tm1.1Gvpc> PMID:23870400; 2 more
- Stag3 (STAG3 cohesin complex component): Stag3<tm1e.1(KOMP)Wtsi>/Stag3<tm1e.1(KOMP)Wtsi> PMID:30853435
- Stip1 (stress-induced phosphoprotein 1): Stip1<tm1.2Mamp>/Stip1<tm1.2Mamp> PMID:23729591; Stip1<tm1.2Mamp>/Stip1<+> PMID:23729591
- Syce1 (synaptonemal complex central element protein 1): Syce1<tm1Hgu>/Syce1<tm1Hgu> PMID:19247432
- Tdrkh (tudor and KH domain containing protein): Tdrkh<tm1.2Hfl>/Tdrkh<tm1.2Hfl> PMID:23714778
- Terb2 (telomere repeat binding bouquet formation protein 2): Terb2<em1Leim>/Terb2<em1Leim> PMID:30718482; Terb2<em2Leim>/Terb2<em2Leim> PMID:30718482
- Tet1 (tet methylcytosine dioxygenase 1): Tet1<Gt(RRG140)Byg>/Tet1<Gt(RRG140)Byg> PMID:23151479
- Tex15 (testis expressed gene 15 meiosis and synapsis associated): Tex15<tm1Jw>/Tex15<tm1Jw> PMID:18283110
- Tmprss12 (transmembrane (C-terminal) protease, serine 12): Tmprss12<em1Huizh>/Tmprss12<em1Huizh> PMID:35547804
- Trip13 (thyroid hormone receptor interactor 13): Trip13<Gt(RRB047)Byg>/Trip13<Gt(RRB047)Byg> PMID:17696610
- Trp53bp1 (transformation related protein 53 binding protein 1): Trp53bp1<tm1Jc>/Trp53bp1<tm1Jc> PMID:26774285
- Ube2b (ubiquitin-conjugating enzyme E2B): Ube2b<tm1Jhjh>/Ube2b<tm1Jhjh> PMID:21807948
- Xrcc5 (X-ray repair complementing 5): Xrcc5<tm1Nus>/Xrcc5<tm1Nus> PMID:9294146
- Zc3hc1 (zinc finger, C3HC type 1): Zc3hc1<tm1.2Jduy>/Zc3hc1<tm1.2Jduy> PMID:22696294
- Zcwpw1 (zinc finger, CW type with PWWP domain 1): Zcwpw1<em1Kliu>/Zcwpw1<em1Kliu> PMID:31453335; Zcwpw1<em1(IMPC)Tcp>/Zcwpw1<em1(IMPC)Tcp> PMID:32744506
- Zfp541 (zinc finger protein 541): Zfp541<em1Fcw>/Zfp541<em1Fcw> PMID:35341968

Identifier: MP:0010948
Synonyms: abnormal double-strand break repair
Parent terms: is a abnormal DNA repair
